Gene set: hsa-miR-4490
Species: Homo sapiens
Database: Harmonizome dataset TargetScan Predicted Conserved microRNA Targets
Link: http://www.targetscan.org/cgi-bin/targetscan/vert_70/targetscan.cgi?mirg=hsa-miR-4490
Set type: microRNA
Association: target gene-microRNA associations predicted using conserved miRNA seed sequences
Measurement: association by computational motif search

Genes (194):
ANKHD1, CALN1, RDH11, SFRP1, NOVA1, FAM81A, CORO2A, TENT4B, CAPRIN1, ZNF644, CADM4, MYT1L, TAT, WTAP, PNN, VAPA, TCAF1, NTNG1, KCTD3, GDF6, LGSN, ESPN, PDSS1, CHIC1, MRGPRX2,
HLF, VEZF1, KALRN, RAPGEF5, SGK2, PSIP1, ATP10D, CD34, SMAD4, STIM2, MUC21, SMCHD1, STMN1, RGL2, UBE2K, VIM, DLGAP2, SSR1, DCAF7, SERPINF2, KCNG3, ZFPM2, FERMT2, FCGR2A, DMXL2,
MICAL2, HFE, RFFL, APPBP2, YAF2, MTMR2, SCRN1, SAT1, PLAG1, ARID2, OTUD1, SLC39A6, PCGF5, RB1CC1, ACVR2B, SELENOT, SAMD4A, FKTN, EPC2, ZNF706, BTBD10, BRWD3, TRIM59, ZEB1, SIM1,
OAF, GAL3ST3, NRP2, SWAP70, PHF6, TRERF1, YTHDF3, CDK17, ZNF362, BEX2, ABRAXAS2, FBXO28, NR2C2, DDX3Y, DESI1, DDX3X, JAKMIP3, CTNNB1, METAP2, EXOC5, PARP8, ELAVL2, LCORL, EMX2, CDH2,
SEPTIN3, TNRC6C, EWSR1, GPHN, TMEM132B, UQCRB, PTP4A1, ANGEL1, MN1, GPR65, FGFR1, ARHGAP21, CBX2, FAM78A, PTPN11, CDK12, IPO8, TCEAL6, SP3, FBXO32, TCEAL5, NDN, UPP2, PACSIN2, GAS1,
PIK3R1, TMED5, PATJ, PDE4D, CCND1, FGF14, SLC25A23, MARCKS, EPN2, PTGFRN, SETBP1, HELZ, ZNF608, RIMS4, KCMF1, TCEAL3, ATMIN, FAM13A, MFAP3L, PAPOLG, ZDHHC5, TLCD5, ZBTB43, EBF3, ARID1B,
MOB3B, NCBP3, NFIA, FOSL2, SLAIN2, SMAD2, FAM219B, GOLGA7B, MINK1, AGFG2, SLC44A1, GRSF1, MGA, PLEKHM3, ARRB1, NANOS1, TLE3, VAPB, HAP1, MIB1, ARID5B, FOXP2, STX6, SLC25A44, XYLT1,
DGKE, CALU, SMARCA5, KDM5A, BTRC, PRTG, KPNA4, MBNL3, AMOTL1, ONECUT2, TP53INP1, MBTD1, MED1, NFAT5, FRMD4A, VANGL1, SRSF1, PURB, PRDM16
